Disease: Thromboembolism
Species: Homo sapiens
Database: DisGeNET, curated associations
UMLS: C0040038
Class: Pathologic Function

Associated genes (12):
- LPA (lipoprotein(a)): score 0.50; CTD, GENOMICS_ENGLAND; 1 papers
- F2 (coagulation factor II, thrombin): score 0.42; CTD; 1 papers
- JAK2 (Janus kinase 2): score 0.41; CTD; 1 papers
- PROC (protein C, inactivator of coagulation factors Va and VIIIa): score 0.40; CTD; 1 papers
- F5 (coagulation factor V): score 0.32; CTD; 2 papers
- F7 (coagulation factor VII): score 0.30; CTD; 1 papers
- F12 (coagulation factor XII): score 0.30; CTD; 1 papers
- GAS6 (growth arrest specific 6): score 0.30; CTD; 1 papers
- PLAT (plasminogen activator, tissue type): score 0.30; CTD; 1 papers
- PLAU (plasminogen activator, urokinase): score 0.30; CTD; 1 papers
- PROS1 (protein S): score 0.30; CTD; 1 papers
- MERTK (MER proto-oncogene, tyrosine kinase): score 0.30; CTD; 1 papers
